# Monkeypox virus Zaire-96-I-16 ankyrin-like protein (gene: D9L)

Organism: Homo sapiens
Source: Enrichr library Virus-Host PPI P-HIPSTer 2020
Set type: human proteins that interact, or are predicted to interact, with a virus or viral protein
Resource: http://phipster.org/

Genes (355):
A8MQB9, A8MYG8, ABTB1, ABTB2, ABTB3, ACAP1, ACAP2, ACAP3, ACBD6, AGAP1, AGAP2, AGAP3, AGAP4, AGAP5, AGAP7P, ANK1, ANK2, ANK3, ANKAR, ANKDD1A, ANKDD1B, ANKEF1, ANKFY1, ANKHD1, ANKIB1,
ANKK1, ANKLE1, ANKLE2, ANKMY1, ANKMY2, ANKRA2, ANKRD1, ANKRD10, ANKRD11, ANKRD12, ANKRD13A, ANKRD13B, ANKRD13C, ANKRD16, ANKRD17, ANKRD18A, ANKRD18B, ANKRD19P, ANKRD2, ANKRD20A1, ANKRD20A2P, ANKRD20A3P, ANKRD20A4P, ANKRD20A5P, ANKRD20A8P,
ANKRD22, ANKRD23, ANKRD24, ANKRD26, ANKRD26P1, ANKRD27, ANKRD28, ANKRD29, ANKRD30A, ANKRD30B, ANKRD30BL, ANKRD31, ANKRD33, ANKRD33B, ANKRD34A, ANKRD34B, ANKRD34C, ANKRD35, ANKRD36, ANKRD36B, ANKRD36C, ANKRD37, ANKRD39, ANKRD40, ANKRD42,
ANKRD44, ANKRD46, ANKRD49, ANKRD50, ANKRD52, ANKRD53, ANKRD54, ANKRD55, ANKRD6, ANKRD60, ANKRD61, ANKRD62, ANKRD63, ANKRD65, ANKRD66, ANKRD7, ANKRD9, ANKS1A, ANKS1B, ANKS3, ANKS4B, ANKS6, ANKZF1, ASAP1, ASAP2,
ASAP3, ASB1, ASB10, ASB11, ASB12, ASB13, ASB14, ASB15, ASB16, ASB18, ASB2, ASB3, ASB4, ASB5, ASB6, ASB7, ASB8, ASB9, ASPG, ASZ1, ATM, AURKA, BANK1, BARD1, BCL3,
BCOR, BCORL1, BRCA1, CAMTA1, CAMTA2, CASKIN1, CASKIN2, CASP1, CASP10, CASP12, CASP14, CASP2, CASP3, CASP4, CASP5, CASP7, CASP8, CASP9, CCDC144A, CCDC144BP, CCDC144CP, CDK1, CDK2, CDK20, CDK4,
CDK6, CDK9, CDKL2, CDKL3, CDKN2A, CDKN2B, CDKN2C, CDKN2D, CHUK, CLIP3, CLIP4, CLPB, CSNK1A1, CTTNBP2, DAPK1, DGKI, DGKZ, DZANK1, EGFR, EHMT1, EHMT2, ERBB2, ERBB3, ERBB4, ESPN,
ESPNL, ESR1, ETS2, FANK1, FEM1A, FEM1B, FEM1C, FN1, GABPA, GABPB1, GABPB2, GAK, GIT2, GLS, GLS2, GPANK1, GRB2, GRK5, GSK3B, HACE1, HECTD1, HIPK1, HLA-B, IBTK, IKBKB,
IKBKE, ILK, INVS, KANK1, KANK2, KANK3, KANK4, KIDINS220, KRIT1, LIMS2, LRRK1, LRRK2, MAP3K10, MAP3K11, MAP3K12, MAP3K13, MAP4K5, MAPK1, MAPK14, MAPK3, MAPK7, MAPK8, MARK3, MAST4, MIB1,
MIB2, MPHOSPH8, MTPN, MYO16, MYO3B, NEK3, NFKB1, NFKB2, NFKBIA, NFKBIB, NFKBID, NFKBIE, NFKBIL1, NFKBIZ, NLK, NOTCH1, NOTCH2, NOTCH3, NOTCH4, NRARP, NUDT12, OSBPL1A, OSTF1, OTC, OXSR1,
PAK2, PAK4, PDGFRB, PDPK2P, PLA2G6, PLK1, PLK2, POTEA, POTEB, POTEB2, POTEC, POTED, POTEE, POTEF, POTEG, POTEH, POTEI, POTEJ, POTEM, PPP1R12A, PPP1R12B, PPP1R12C, PPP1R13B, PPP1R13L, PPP1R16A,
PPP1R16B, PPP1R27, PRICKLE1, PRICKLE2, PRKAA1, PRKACA, PRKCA, PRKCQ, PSMC1, PSMD10, PXN, Q5SRD3, Q5T2P9, RAI14, RB1, RBPJ, RELA, RFXANK, RIPK4, RNASEL, SFN, SGK1, SHANK1, SHANK3, SLF1,
SNCAIP, SOWAHA, SOWAHB, SOWAHC, SOWAHD, SRC, STAT1, STAT3, TANC1, TANC2, TEX14, TNKS, TNKS2, TNNI3K, TONSL, TP53, TRANK1, TRIB2, TRIM28, TRPA1, TRPC1, TRPC5, TRPC6, TRPV2, TRPV3,
TRPV5, TRPV6, TUBA1A, TUBA1B, TUBA1C, TUBA3C, TUBA3E, TUBA4B, TUBA8, TUBB, TUBB1, TUBB2A, TUBB2B, TUBB4A, TUBB4B, TUBB6, TUBB8, UACA, UBC, UBD, USH1G, VCAM1, YWHAB, YWHAE, YWHAG,
YWHAH, YWHAQ, YWHAZ, ZDHHC13, ZDHHC17
